Organism: Homo sapiens
Source: Enrichr library Rummagene transcription factors
Set type: gene sets mined from supplementary tables of open-access papers
Resource: https://rummagene.com/

Genes (314):
ABCB8, ABHD12, ABTB3, ACP3, ADAMTS19, ADARB1, ADCYAP1R1, ADGRB3, ADGRG5, ADGRG6, ADH7, AGER, AGPAT4, AKAP9, ALOX12, ALPK2, AMIGO2, AMOTL2, AP3M2, APOM, ARHGEF9, ARNT, ARRDC4, ASB12, ASB13,
ATP2C1, ATXN7L1, BAZ2A, BBS12, BCL6B, BEST1, BICC1, BLOC1S1, BMP2, BRD2, BRI3, CA5B, CCNC, CCR7, CD99L2, CDIN1, CEBPD, CEMIP2, CFI, CHODL, CKMT2, CLCN3, CLDN11, CLDN2, CNNM3,
CNOT10, CNTN1, CNTN3, CNTROB, COL9A1, CRCT1, CREB3L3, CREB3L4, CSPP1, CTDSPL, CTSO, CYC1, CYP26B1, DACH1, DCTN3, DEPP1, DHRS7B, DLL4, DNAJB5, DNAJC13, DNAJC3, DNAJC5B, DOP1A, DTX4, DUOXA1,
DUOXA2, EBPL, EGR4, EMILIN2, EMP1, ERBB2, ERMP1, ETFRF1, EYA4, FAM131A, FAM3C, FANCM, FARP2, FETUB, FGB, FGF2, FOLR2, FOLR3, FOXO1, FREM2, GAS2L3, GATAD1, GCNT4, GFM1, GFRA1,
GGCT, GHSR, GLS, GPRIN3, GRAMD1C, GSX1, GTSE1, H1-6, HADH, HCCS, HDDC2, HES1, HEXA, HEY1, HIVEP2, HIVEP3, HLA-DOB, HSF2, IFT80, IGFBP1, IGSF3, IKZF4, IL12A, IL17RB, IL1B,
IL34, IL6, INHBE, INTU, IRX3, IRX5, ISG15, ITPRIPL1, ITSN1, KCNJ16, KCNMB2, KCTD7, KIF13B, KLF5, KLHL18, KY, LENG1, LHX9, LMBR1, LMOD2, LMTK2, LRFN5, LSM6, LST1, LTA4H,
MAGEE1, MAGI3, MAN1A1, MANBA, MAP2K3, MAP7D1, MARCKS, MARK1, MBD6, MED13L, MED7, MGST2, MPHOSPH10, MPP1, MPRIP, MRPL41, MTO1, MUC3A, MUC3B, MYH15, MYORG, NAF1, NCOA1, NCR3, NDRG2,
NEK10, NENF, NME7, NOTCH4, NPY2R, NR3C2, OLFM3, OPN1SW, OPN4, OSBPL7, P2RX3, PADI4, PAQR9, PBX2, PCF11, PCGF3, PCNX2, PDE10A, PDZK1IP1, PEX16, PGK1, PHLDB2, PLPP5, POLQ, PPP1R14D,
PRICKLE1, PTPN18, QRSL1, QTRT2, RAB6B, RAB9B, RAP2A, RARA, RASAL1, RASSF9, RBPJ, RBPMS, REPS2, RGL2, RGR, RGS16, RIPPLY1, RNASEL, RNF13, RNF144B, RNF5, ROBO4, S100A7, S100A7A, S100A7P3,
SAMD11, SAMD4B, SAXO6, SCARA3, SCRN2, SCYL3, SDHAF4, SHMT1, SIAH2, SIGLEC10, SIGLEC11, SIGLEC16, SLC12A8, SLC13A5, SLC16A11, SLC23A3, SLC25A31, SLC38A1, SLC39A12, SLC41A3, SLC6A14, SLC8A1, SMAD4, SMG7, SNTG1,
SOCS6, SOX2, SOX9, SPAG16, SPATA46, SQOR, SRP19, STARD13, STARD3NL, SULT1E1, SYTL3, TAF6, TAP1, TAPBPL, TCHH, TEF, THUMPD2, TIPRL, TM2D3, TM4SF4, TMC4, TMCO5A, TMEM106B, TMEM117, TMEM139,
TMEM39B, TMEM62, TNFAIP2, TNFRSF1A, TNK2, TPD52, TRAPPC1, TRAPPC5, TRPC4AP, TRPM4, TSC22D1, TTC22, TTLL5, TTPA, TUBA8, TUBGCP2, TXNRD1, UBE2D3, UBFD1, UBQLN2, UNC13D, USP1, USP13, USP22, USP43,
USP45, UTP20, VEGFD, VSX1, WNT2, WNT2B, WNT4, YWHAG, ZCCHC12, ZCCHC18, ZFAND1, ZFHX4, ZNF777, ZNF804B

Set: PMC4838354-supp Gkv1491 nar-01150-met-k-2015-File011.xlsx-Differentially Expressed genes-Differntially Expressed PBX1 And NOTCH3 Common Genes Under GSI FC 1 3 PBX1
Study: PMC4838354
